Organism: Homo sapiens
Source: Enrichr library Enrichr Users Contributed Lists 2020
Set type: gene lists contributed by users
Resource: https://maayanlab.cloud/Enrichr

Genes (22):
ABCA6, ABCA8, ALDH3A1, CEP290, CFI, CHD6, CP, EGFLAM, G0S2, MMP3, MYLK, NMNAT2, NNMT, P2RY6, PGC, RHBDL2, SLITRK6, SORBS2, SPRR1B, TMEM132B, TMEM154, ZIC5

Gene set: P-2Gy-12h P-2Gy-3h
